# Androgenetic Alopecia

Organism: Homo sapiens
Source: DisGeNET, all sources
Class: Disease or Syndrome

Score 0.3 or more (15):
- SRD5A2 (steroid 5 alpha-reductase 2)
- AR (androgen receptor)
- PARP1 (poly(ADP-ribose) polymerase 1)
- RHOA (ras homolog family member A)
- ABCC2 (ATP binding cassette subfamily C member 2)
- CRH (corticotropin releasing hormone)
- MTHFR (methylenetetrahydrofolate reductase)
- PRKAR1A (protein kinase cAMP-dependent type I regulatory subunit alpha)
- SUPV3L1 (Suv3 like RNA helicase)
- VDR (vitamin D receptor)
- ZFP36 (ZFP36 zinc finger CCCH-type)
- TNFRSF10A (TNF receptor superfamily member 10a)
- BRD4 (bromodomain containing 4)
- ZDHHC13 (zDHHC palmitoyltransferase 13)
- HR (HR lysine demethylase and nuclear receptor corepressor)

Score 0.1 to 0.3 (38):
WNT10A, RUNX1, EBF1, FGF5, EIF3E, IRF4, MAPT, MKLN1, OPHN1, TBX15, SSPN, SLC14A2, FAM53B, EMC2, HDAC9, EDAR, FAF1, DKK2, KLF15, MEMO1, MRPS22, THADA, LRMDA, DPY30, GORAB,
DRAIC, CIROZ, SPPL2C, OFCC1, LINC00670, KANSL1, RSPO2, MAPT-AS1, LINC01432, ARL17B, HOXD-AS2, MKLN1-AS, GORAB-AS1

Score below 0.1, mostly text-mined (59):
AGA, EDA2R, KLK3, TGFB1, GGCT, CD34, CTNNB1, IGF1, CD200, DKK1, AGT, AGXT, XIAP, BDNF, C4BPA, CASP3, MS4A1, CDKN2A, AKR1C4, COL17A1, COX8A, CRP, CYP27B1, DPP4, FGF2,
GHR, IL1B, IL17A, KRT5, LEP, NFE2L2, OTC, ABCB1, PPARA, PRNP, PTGDS, PTPN1, SHBG, SRD5A1, PRDX2, TGFB1I1, TGFBR1, TLR4, TNF, TP53, VEGFA, WNT10B, NCOA4, ABCB6, DHRS9,
MMRN1, TBC1D9, HPGDS, KRT20, CARD14, NLRP3, MIR223, MIR451A, MIR146B

UMLS: C0162311
